Organism: Homo sapiens
Source: ChEA3 tissue library, cervix
Content: genes co-expressed with the factor in samples of this tissue

Co-expressed genes (300):
SCAF1, ZNF768, PRR12, RAB11B, ZNF358, SAMD1, FKBP8, MED25, TCF3, BTBD2, ZNF579, SH2B2, FLOT2, ZNRF2P1, PPDPF, NR1H2, FBRSL1, PPP6R1, ELK1, RNF208, RAVER1, ZNF787, ZNF784, U2AF2, PPAN-P2RY11,
ZMIZ2, TSC22D4, MAP1S, GIT1, GDI1, EMD, HSPBP1, CSNK1G2, WIZ, AC005077.14, VPS37C, RNF187, ZNF653, PRKCSH, ELF4, SAMD4B, ZYX, MEF2D, R3HDM4, MBD6, AC112497.1, TMUB1, PCGF2, RAB40C, SF3A2,
SAMD10, DNAAF5, EEF2, PLD3, CPTP, PTPN23, CHERP, RP11-5A19.5, CDR2L, SNRNP70, BBLN, LRP5, RNF44, SH3GL1, SETD1A, GARIN5A, PANX2, NFKBIL1, A4GALT, ALDOA, SCAMP2, C1QL1, UBQLN4, ZNF524, PFN1,
CARM1, GNB2, SPINDOC, MEN1, B4GALT2, PTBP1, ZBTB12, HSPB1, NR2F6, RRAS, CAPNS1, BAG6, VEGFB, CTU1, DMTN, FBRS, ZNF628, ENDOG, ATN1, POLR2E, PRKAR1B, SGTA, GNMT, AGPAT2, GNA11,
KLF16, ATXN2L, MBOAT7, NUP62, CCDC124, TAF6, PEMT, PKN1, PRPF19, TAB1, FHL3, DVL3, ZNF672, CCDC102A, DAP, MPG, ARHGDIA, FBXL14, PIP5K1C, CDC34, TEAD4, NCOR2, ABCD1, MSLNL, RNF40,
POMGNT2, MCRIP2P1, DOHH, INO80E, CTDNEP1, ZNF580, LRRC61, PRR14, ZNF385A, CNOT3, HPCAL1, RP13-128O4.3, AC068134.10, MIF, FSCN1, CCDC86, GTPBP6, YIPF2, IRAK1, EEFSEC, FURIN, NUMBL, RARA, SHKBP1, B4GALT7,
PGAP6, JOSD2, MAP3K10, ARF1, WBP1LP2, THAP4, RTL8A, ARRDC2, LY6K, HSD17B1P1, RPL18, SIX2, CRTC2, PFKP, SOX12, SLC38A5, KIAA2013, USF2, CIZ1, PTOV1, INTS15, WNT7B, NHSL3, ZIC2, SERPINF2,
ZDHHC9, PPP4C, ANKRD24, MAP2K7, PLPPR2, SSTR5, DOT1L, CDC37, TRIR, TWF2, ITPKA, NACC1, BORCS8-MEF2B, PYCR1, RAD23A, UBL4A, AGAP3, ANO8, MINK1, KHSRP, SRM, CYBA, AKT1S1, FOXO4, PIGT,
BCL7B, GPC1, RAB35, SCAND1, FBXL16, SYDE1, SRCAP, WIPI2, NELFB, ORAI1, RBM42, ZNF837, MGAT4B, DDX54, SLC25A6, SORBS3, WBP2, SEPTIN9, TTLL12, FARSA, CMTM1, STRN4, NR1D1, TLE5, CDIP1,
TMEM109, COPE, GORASP1, ZNF777, RPL28, RP11-460E7.8, DYRK1B, SEZ6L2, RPL8, ARID3C, RP11-565P22.6, TICAM1, MRPL28, CAMSAP3, LTBP4, SIN3B, TFE3, MAPK3, DVL1, EPN1, SLC2A4RG, POLD2, CDC42EP1, IZUMO4, AGPAT1,
RUSF1, ARL8A, SPATC1L, RELA, ZBTB7B, IP6K1, ZNF282, DDA1, RASA3, NOC4L, SOX18, LHX2, SLC41A1, AP2A1, PRRC2A, UBE2M, TNFRSF1A, BCKDK, TESK1, GZMM, TTC9B, RNF220, UNC93B1, PLP2, CSK,
ATF5, PFKL, NIBAN2, HMG20B, OTUD5, G6PD, ARAF, STXBP2, FOXF2, TAOK2, KCNAB2, UPF1, MED12, PIERCE1, PHETA1, NOL3, SLC19A1, LHPP, PIAS4, FOXP4, ADGRE5, SCAMP3, LASP1, TCAP, NT5DC2

Transcription factor: ZNF865 (zinc finger protein 865)
